GO term: double-strand break repair
Species: Aspergillus nidulans FGSC A4
Database: Gene Ontology annotations
Description: The repair of double-strand breaks in DNA via homologous and nonhomologous mechanisms to reform a continuous DNA helix.
Identifier: GO:0006302
Parent terms: is a DNA repair
Child terms with annotated genes: double-strand break repair via homologous recombination (50); DNA double-strand break processing (7); double-strand break repair via nonhomologous end joining (14); double-strand break repair via single-strand annealing (4); mitochondrial double-strand break repair (2); double-strand break repair involved in meiotic recombination (4)
Aspect: biological process
Evidence codes: IBA biological aspect of ancestor; IEA electronic annotation

Genes annotated directly (1):
- ANIA_03619 (MRX complex DNA-binding subunit): involved in, IBA; IEA

Genes annotated directly: involved in, IBA (7):
- ANIA_03129 (protein prpA)
- ANIA_07759 (uncharacterized protein)
- tel1
- ANIA_10434 (BRCT domain-containing protein)
- ANIA_02637 (endonuclease/exonuclease/phosphatase family protein)
- ANIA_06878 (uncharacterized protein)
- ANIA_05911 (putative chromatin remodeling complex subunit (Arp8))

Genes annotated directly: involved in, IEA (10):
- ANIA_00260 (DNA primase subunit PRI2)
- ANIA_04519 (uncharacterized protein)
- ANIA_10145 (putative DNA repair protein (Rad57))
- ANIA_09092 (uncharacterized protein)
- ANIA_06728 (uncharacterized protein)
- ANIA_03372 (protein scaA)
- mus81
- ANIA_01237 (recombinase RAD51)
- ANIA_00556 (MRX complex nuclease subunit)
- ANIA_02278 (putative RSC complex subunit (Sth1))

Further genes annotated to more specific terms (58):
- ANIA_08742 (DNA repair ATPase SMC5)
- ANIA_01221 (uncharacterized protein)
- ANIA_02214 (WD40 repeat domain-containing protein)
- ANIA_00437 (putative DNA repair protein)
- ANIA_07499 (putative sister chromatid cohesion protein Mis4)
- ANIA_05992 (mini-chromosome maintenance complex protein 7)
- ANIA_10240 (SUMO ligase MMS21)
- ANIA_02491 (MCM DNA helicase complex subunit MCM2)
- ANIA_04789 (DNA-directed DNA polymerase zeta catalytic subunit REV3)
- ANIA_03062 (protein pcpA)
- radC
- ANIA_00582 (putative replication factor-a protein)
- ANIA_06827 (putative ssDNA binding protein Ssb3)
- ANIA_01245 (proteasome regulatory particle lid subunit SEM1)
- ANIA_06261 (uncharacterized protein)
- ANIA_10017 (WD repeat protein)
- ANIA_10497 (MCM DNA helicase complex subunit MCM3)
- sld5 (putative GINS DNA replication complex subunit Sld5)
- psf1
- ANIA_00855 (DEAD/DEAH box helicase)
- ANIA_02973 (DEAD/DEAH box helicase)
- ANIA_03035 (putative exonuclease)
- ANIA_05483 (DEAD/DEAH box helicase)
- mph1 (3'-5' DNA helicase)
- ANIA_01231 (DNA-directed DNA polymerase beta)
- ANIA_06114 (type-X family DNA polymerase)
- ANIA_08713 (ssDNA endodeoxyribonuclease RAD1)
- ANIA_07465 (kleisin alpha)
- slx1
- ANIA_04432 (putative RecQ family helicase RecQ)
- ANIA_06616 (protein nuvG)
- ANIA_05112 (uncharacterized protein)
- lig4
- ANIA_04161 (SOS response-associated peptidase)
- ku70
- ANIA_02739 (DEAD/DEAH box helicase)
- ANIA_03450 (serine/threonine protein kinase CDC7)
- ANIA_05751 (putative DNA 3'-phosphatase Tpp1)
- ANIA_07994 (MCM DNA helicase complex subunit MCM5)
- ANIA_10962 (DNA cross-link repair protein PSO2)
- ANIA_06070 (MCM DNA helicase complex subunit MCM4)
- ANIA_05092 (uncharacterized protein)
- ku80
- ANIA_10322 (putative Rad51 family DNA repair protein)
- ANIA_10181 (uncharacterized protein)
- ANIA_00598 (CENP-S family protein)
- ANIA_10415 (DNA repair protein SMC6)
- ANIA_08259 (putative meiosis-specific topoisomerase Spo11)
- ANIA_07325 (DNA-directed DNA polymerase delta POL3)
- ANIA_08014 (ATP dependent DNA ligase domain protein)
- ANIA_00872 (DNA replication initiation factor CDC45)
- ANIA_07423 (replication factor A subunit protein RFA1)
- ANIA_10677 (DNA-dependent ATPase RAD54)
- ANIA_00103 (uncharacterized protein)
- ANIA_02087 (protein musN)
- ANIA_00228 (MCM DNA helicase complex subunit MCM6)
- psf2 (DNA replication protein PSF2)
- adaB (chromatin-binding transcription regulator ADA2)
